rna splicing, via transesterification reactions with bulged adenosine as nucleophile
Homo sapiens, Harmonizome dataset GO Biological Process Annotations

Splicing of RNA via a series of two transesterification reactions with a bulged adenosine residue from the intron branch point as the initiating nucleophile. When the initial RNA for the splicing reaction is a single molecule (cis splicing), the excised intron is released in a lariat structure. (Gene Ontology, GO_0000377)

Link: http://amigo.geneontology.org/amigo/term/GO:0000377
Set type: biological process
Association: gene-biological process associations from curated gene annotations
Measurement: association by literature curation

Genes (186):
ALYREF, AQR, BCAS2, BUD13, BUD31, CACTIN, CCAR1, CD2BP2, CDC40, CDC5L, CDK13, CELF3, CELF4, CLP1, CPSF1, CPSF2, CPSF3, CPSF7, CRNKL1, CSTF1, CSTF2, CSTF3, CTNNBL1, CWC15, CWC22,
CWC27, DBR1, DCPS, DDX23, DDX39A, DDX39B, DDX41, DDX5, DHX15, DHX16, DHX32, DHX35, DHX38, DHX8, DHX9, DNAJC8, DQX1, EFTUD2, EIF4A3, ESS2, FRG1, FUS, GEMIN5, GEMIN6, GEMIN7,
GPATCH1, GTF2F1, GTF2F2, HNRNPA0, HNRNPA1, HNRNPA1L2, HNRNPA2B1, HNRNPA3, HNRNPC, HNRNPD, HNRNPF, HNRNPH1, HNRNPH2, HNRNPH3, HNRNPK, HNRNPL, HNRNPM, HNRNPR, HNRNPU, HNRNPUL1, HSPA8, LSM2, LSM3, LSM6, LSM8,
MAGOH, MBNL1, MTREX, NCBP1, NCBP2, NOVA1, NUDT21, PABPC1, PABPN1, PAPOLA, PAPOLB, PCBP1, PCBP2, PCF11, PHF5A, PLRG1, PNN, POLR2A, POLR2B, POLR2C, POLR2D, POLR2E, POLR2F, POLR2G, POLR2H,
POLR2I, POLR2J, POLR2K, POLR2L, PPIE, PPIH, PPIL1, PPIL3, PPWD1, PQBP1, PRP4K, PRPF19, PRPF3, PRPF31, PRPF4, PRPF6, PRPF8, PTBP1, RALY, RBM17, RBM22, RBM5, RBM8A, RBMX, RNPS1,
RSRC1, SART1, SART3, SF1, SF3A1, SF3A2, SF3A3, SF3B1, SF3B2, SF3B3, SF3B4, SF3B5, SF3B6, SFPQ, SLU7, SMC1A, SNRNP200, SNRNP40, SNRNP70, SNRPA, SNRPA1, SNRPB, SNRPB2, SNRPC, SNRPD1,
SNRPD2, SNRPD3, SNRPE, SNRPF, SNRPG, SNU13, SNW1, SRRM1, SRRM2, SRSF1, SRSF10, SRSF11, SRSF2, SRSF3, SRSF4, SRSF5, SRSF6, SRSF7, SRSF9, SUGP1, SYF2, SYNCRIP, TFIP11, TRA2A, TRA2B,
TXNL4A, U2AF2, UBL5, UPF3B, USP49, WBP4, WDR83, XAB2, YBX1, ZCCHC8, ZRSR2
